Organism: Drosophila melanogaster
Source: FlyBase gene groups

Members (3):
- CG13426 (uncharacterized protein)
- Sec61beta (Sec61 beta subunit)
- Sec61alpha (Sec61 alpha subunit)

Gene group: Sec61 translocon - testis-specific variant (SEC61T-T)
Identifier: FBgg0001852
Parent terms: subgroup of Sec61 translocon complex subunits (SEC61TC); subgroup of Endoplasmic reticulum sec translocon complex subunits (SEC-T)
